# Punctate vasculitis skin lesions

Organism: Homo sapiens
Source: Human Phenotype Ontology gene annotations

Genes with this phenotype in their diseases (1):
- TREX1 (three prime repair exonuclease 1): Retinal vasculopathy with cerebral leukoencephalopathy and systemic manifestations (ORPHA:247691, very rare); retinal vasculopathy with cerebral leukoencephalopathy and systemic manifestations (OMIM:192315)

Identifier: HP:0200030
Parent terms: is a Vasculitis in the skin
